Organism: Rattus norvegicus
Source: Gene Ontology annotations
Aspect: biological process
Evidence codes: IEA electronic annotation; ISO sequence orthology

Genes annotated directly (5):
- Ccdc39 (coiled-coil domain 39 molecular ruler complex subunit): involved in, IEA; ISO
- Ccdc40 (coiled-coil domain 40 molecular ruler complex subunit): involved in, IEA; ISO
- Dnaaf1 (dynein, axonemal, assembly factor 1): involved in, ISO
- Nphp3 (nephrocystin 3): involved in, IEA; ISO
- Zic3 (Zic family zinc finger 3): involved in, ISO

GO term: determination of liver left/right asymmetry
Determination of the asymmetric location of the liver with respect to the left and right halves of the organism.
Identifier: GO:0071910
Parent terms: is a determination of left/right symmetry; part of liver development
